abnormal vascular branching morphogenesis
Mus musculus (genes given as human orthologs), Harmonizome dataset MPO Gene-Phenotype Associations

increase, decrease or anomaly in the process by which new vessels sprout off pre-existing vessels (Mammalian Phenotype Ontology, MP_0003227)

Link: http://www.informatics.jax.org/searches/Phat.cgi?id=MP:0003227
Set type: phenotype
Association: gene-phenotype associations from phenotyping studies of knockout mice
Measurement: association by various assays depending on phenotype

Genes (27):
ADAM10, ADGRA2, ANGPT1, APH1A, ARAP3, C1GALT1, CCM2, CREBBP, DLL4, EPHB4, GIPC1, ITGB8, MAPK7, MEIS1, MYH9, NOS3, PTPN12, PTPRJ, RUNX1, S1PR1, SEMA5A, TEK, TIE1, TIMP3, VEGFA,
WNK1, ZMIZ1
